Organism: Homo sapiens
Source: miEAA, GO Annotations indirect mature

microRNAs (68):
- hsa-miR-6835-5p
- hsa-miR-214-3p
- hsa-miR-629-5p
- hsa-miR-6839-3p
- hsa-miR-4735-5p
- hsa-miR-6841-3p
- hsa-miR-5011-5p
- hsa-miR-197-3p
- hsa-miR-4740-3p
- hsa-miR-4279
- hsa-miR-3163
- hsa-miR-4514
- hsa-miR-4763-3p
- hsa-miR-6842-5p
- hsa-miR-4775
- hsa-miR-200b-3p
- hsa-miR-193b-5p
- hsa-miR-335-3p
- hsa-miR-3149
- hsa-miR-127-5p
- hsa-miR-411-5p
- hsa-miR-506-3p
- hsa-miR-1250-3p
- hsa-miR-484
- hsa-miR-190a-3p
- hsa-miR-410-3p
- hsa-miR-192-5p
- hsa-miR-153-5p
- hsa-miR-590-3p
- hsa-miR-6752-5p
- hsa-miR-485-5p
- hsa-miR-182-5p
- hsa-miR-1343-5p
- hsa-miR-483-3p
- hsa-miR-452-5p
- hsa-miR-6511b-5p
- hsa-miR-375-3p
- hsa-miR-27b-3p
- hsa-miR-6893-5p
- hsa-miR-124-3p
- hsa-miR-6811-5p
- hsa-miR-6832-5p
- hsa-miR-155-5p
- hsa-miR-4742-3p
- hsa-miR-122-3p
- hsa-miR-6751-5p
- hsa-miR-148b-3p
- hsa-miR-6809-5p
- hsa-miR-320a-3p
- hsa-miR-7110-5p
- hsa-miR-6808-5p
- hsa-miR-215-5p
- hsa-miR-3127-3p
- hsa-miR-1277-5p
- hsa-miR-6803-5p
- hsa-miR-487a-3p
- hsa-miR-4716-5p
- hsa-miR-6501-5p
- hsa-miR-940
- hsa-miR-939-5p
- hsa-miR-4692
- hsa-miR-1247-3p
- hsa-miR-4423-5p
- hsa-miR-4640-3p
- hsa-miR-744-3p
- hsa-miR-1207-5p
- hsa-miR-452-3p
- hsa-miR-6756-3p

microRNA set: dopaminergic synapse (GO:0098691)
